Prunus mume: curated Gene Ontology annotations
Source: UniProt-GOA
Evidence codes: EXP inferred from experiment

L-phenylalanine N-monooxygenase activity (molecular function, GO:0102684)
- CYP79D16 (Phenylalanine N-monooxygenase CYP79D16): enables, EXP PMID:25015725

tryptophan N-monooxygenase activity (molecular function, GO:0090489)
- CYP79A68 (Tryptophan N-monooxygenase CYP79A68): enables, EXP PMID:25015725
